Organism: Mus musculus
Source: Alliance of Genome Resources curated wild-type expression
Aspect: anatomical structure

Genes expressed here (45):
- Gfap (glial fibrillary acidic protein): (TS27, immunohistochemistry) PMID:21068328
- Oprm1 (opioid receptor, mu 1): (TS25, RNA in situ) PMID:9502813
- Slc18a3 (solute carrier family 18 (vesicular monoamine), member 3): (TS28, immunohistochemistry) PMID:9303529
- Calca (calcitonin/calcitonin-related polypeptide, alpha): (TS28, immunohistochemistry) PMID:9303529; (TS27, immunohistochemistry) PMID:9303529
- Chrnb4 (cholinergic receptor, nicotinic, beta polypeptide 4): (TS27, RT-PCR) PMID:25948261; (TS28, RT-PCR) PMID:25948261
- Adam22 (a disintegrin and metallopeptidase domain 22): (TS27, RNA in situ) PMID:21068328
- S100b (S100 protein, beta polypeptide, neural): (TS28, immunohistochemistry) PMID:23806210; (TS28, immunohistochemistry) PMID:32592286
- Wnk1 (WNK lysine deficient protein kinase 1): (TS27, RNA in situ) PMID:23451271
- Htr2b (5-hydroxytryptamine (serotonin) receptor 2B): (TS24, RNA in situ) PMID:10627607; (TS28, RNA in situ) PMID:10627607; 2 more
- Pbx3 (pre B cell leukemia homeobox 3): (TS24, RNA in situ) PMID:16434237
- Elavl4 (ELAV like RNA binding protein 4): (TS28, immunohistochemistry) PMID:23806210; (TS28, immunohistochemistry) PMID:21068328
- Nos3 (nitric oxide synthase 3, endothelial cell): (TS26, immunohistochemistry) PMID:15609086; (TS24, immunohistochemistry) PMID:15609086; 1 more
- Chrna7 (cholinergic receptor, nicotinic, alpha polypeptide 7): (TS27, RT-PCR) PMID:25948261; (TS28, RT-PCR) PMID:25948261
- Sox10 (SRY (sex determining region Y)-box 10): (TS25, knock-in reporter) PMID:12417529
- Rgma (repulsive guidance molecule family member A): (TS28, RNA in situ) PMID:16032658
- H1f10 (H1.10 linker histone): (TS28, immunohistochemistry) PMID:28766996
- Tub (TUB bipartite transcription factor): (TS25, RNA in situ) PMID:9700199
- Lgi4 (leucine-rich repeat LGI family, member 4): (TS28, knock-in reporter) PMID:21068328; (TS27, knock-in reporter) PMID:21068328
- Emilin3 (elastin microfibril interfacer 3): (TS28, immunohistochemistry) PMID:22334695
- Rpsa (ribosomal protein SA): (TS28, immunohistochemistry) PMID:32592286
- Uchl1 (ubiquitin carboxy-terminal hydrolase L1): (TS28, immunohistochemistry) PMID:20460112; (TS25, immunohistochemistry) PMID:17355878
- Pcp4 (Purkinje cell protein 4): (TS25, RNA in situ) PMID:12609609
- Pde2a (phosphodiesterase 2A, cGMP-stimulated): (TS28, immunohistochemistry) PMID:19506089
- Adam23 (a disintegrin and metallopeptidase domain 23): (TS27, RNA in situ) PMID:21068328
- Tubb3 (tubulin, beta 3 class III): (TS28, immunohistochemistry) PMID:23806210; (TS28, immunohistochemistry) PMID:28766996; 1 more
- Rgmb (repulsive guidance molecule family member B): (TS28, RNA in situ) PMID:16032658
- Kit (Kit proto-oncogene receptor tyrosine kinase): (TS28, immunohistochemistry) PMID:20460112
- Chrna4 (cholinergic receptor, nicotinic, alpha polypeptide 4): (TS28, RT-PCR) PMID:25948261; (TS27, RT-PCR) PMID:25948261
- Chrna3 (cholinergic receptor, nicotinic, alpha polypeptide 3): (TS28, RT-PCR) PMID:25948261; (TS27, RT-PCR) PMID:25948261
- Hint1 (histidine triad nucleotide binding protein 1): (TS28, RNA in situ) PMID:12748294
- Fabp7 (fatty acid binding protein 7, brain): (TS28, immunohistochemistry) PMID:21068328; (TS27, immunohistochemistry) PMID:21068328
- Elavl3 (ELAV like RNA binding protein 3): (TS28, immunohistochemistry) PMID:21068328; (TS28, immunohistochemistry) PMID:23806210
- Mapt (microtubule-associated protein tau): (TS28, knock-in reporter) PMID:36779913
- Dpysl2 (dihydropyrimidinase-like 2): (TS24, immunohistochemistry) PMID:9555025
- Chat (choline O-acetyltransferase): (TS26, immunohistochemistry) PMID:8657307
- Phox2a (paired-like homeobox 2a): (TS24, immunohistochemistry) PMID:8922421
- Ret (ret proto-oncogene): (TS27, RNA in situ) PMID:25839327
- Gfra1 (glial cell line derived neurotrophic factor family receptor alpha 1): (TS28, immunohistochemistry) PMID:12668632
- Mapk10 (mitogen-activated protein kinase 10): (TS25, RNA in situ) PMID:8717339
- Atp9a (ATPase, class II, type 9A): (TS28, RNA in situ) PMID:11015572; (TS25, RNA in situ) PMID:11015572
- Slc17a5 (solute carrier family 17 (anion/sugar transporter), member 5): (TS24, immunohistochemistry) PMID:16023578; (TS25, immunohistochemistry) PMID:16023578
- Nos2 (nitric oxide synthase 2, inducible): (TS24, immunohistochemistry) PMID:15609086
- Nos1 (nitric oxide synthase 1, neuronal): (TS28, immunohistochemistry) PMID:9303529; (TS24, immunohistochemistry) PMID:9303529; 2 more
- Hoxa5 (homeobox A5): (TS25, RNA in situ) PMID:10564089; (TS27, RNA in situ) PMID:10564089
- Chrnb2 (cholinergic receptor nicotinic beta 2 subunit): (TS28, RT-PCR) PMID:25948261; (TS27, RT-PCR) PMID:25948261

Structure: myenteric nerve plexus
Identifier: EMAPA:32847
Parent terms: part of intrinsic nerve plexus
